# Starburst Amacrine cell - Eye

Organism: Homo sapiens
Source: Enrichr library HuBMAP ASCTplusB augmented 2022
Set type: marker genes of a cell type
Resource: https://hubmapconsortium.github.io/ccf-asct-reporter/

Genes (101):
AC022819.1, AC027612.4, AC073850.6, ADAD1P2, AKIRIN1P2, BRINP3, C20orf202, CCDC187, CENPUP2, CHAT, CHCHD3P2, CHGA, CLEC2A, CLUHP6, CPNE6, CSNK1G2P1, CTC-461H2.2, CTC-507E2.2, CYP11B1, CYP4F2, CYP4F24P, EDDM3CP, ENPP7P11, ERICH4, FHL5,
GBA3, GLRA4, GPR55, GULOP, IFITM5, IGKV1-33, IHH, INSM1, KBTBD13, KRT17P8, LRRC31, NDUFS5P1, NXPE2, OR51E1, OR5K1, PAWRP1, POGLUT2P1, RAD17P1, RAP2CP1, RNF138P1, RNF152P1, RP11-11N6.1, RP11-12D24.6, RP11-144C15.1, RP11-1J11.1,
RP11-208G20.3, RP11-272L13.4, RP11-293A21.2, RP11-307F22.2, RP11-34E5.4, RP11-379K17.9, RP11-382B18.5, RP11-402P6.15, RP11-417N10.5, RP11-426K3.1, RP11-43P8.2, RP11-478C6.1, RP11-47A17.2, RP11-545M17.2, RP11-647O20.1, RP11-64D22.5, RP11-655B23.1, RP11-689E3.2, RP11-718M20.5, RP11-731D1.3, RP11-73M18.11, RP3-400B16.2, RPS24P14, SAMD11P1, SAPCD2P3,
SKOR2, SLC6A18, SPATA31C2, SSTR5, TMEM229A, TMEM252, TPSAB1, TPSG1, TRAJ19, TRAJ20, TRAJ22, TRAJ26, TRAJ32, TRAJ33, TRAJ42, TRBV29OR9-2, TRIM10, TRPC7, TRPM5, UBE2L2, UGT1A2P, UGT1A3, VENTXP6, YBX1P3, ZNF444P1,
ZSWIM5P1
